# 1st branchial arch maxillary component (part 2 of 2)

Organism: Mus musculus
Source: Alliance of Genome Resources curated wild-type expression
Aspect: anatomical structure

Genes expressed here, continued:
- Pantr1: (TS17, RNA in situ) PMID:20016822
- Fam89b: (TS17, RNA in situ) PMID:12533789
- Ndnf: (TS17, RNA in situ) PMID:20016822
- Tial1 (Tia1 cytotoxic granule-associated RNA binding protein-like 1): (TS15, RNA in situ) PMID:20059953; (TS17, RNA in situ) PMID:20059953
- Paxip1: (TS17, RNA in situ) PMID:12533789
- Snip1: (TS17, RNA in situ) PMID:20059953; (TS15, RNA in situ) PMID:20059953
- Pitx1: (TS15, RNA in situ) PMID:8755540; (TS15, RNA in situ) PMID:9226452; 3 more
- Ephb1: (TS15, RNA in situ) PMID:11403717
- Nav2: (TS15, RNA in situ) PMID:15158073
- Kif13a: (TS17, RNA in situ) PMID:11374900
- Zfp521: (TS15, RNA in situ) PMID:20059953; (TS17, RNA in situ) PMID:20059953
- Tgfb2: (TS16, northern) PMID:8050368; (TS15, northern) PMID:8050368; 1 more
- Ash2l: (TS15, RNA in situ) PMID:20059953
- Osr1: (TS17, RNA in situ) PMID:11520675
- Hivep2 (human immunodeficiency virus type I enhancer binding protein 2): (TS17, RNA in situ) PMID:20059953; (TS15, RNA in situ) PMID:20059953
- Bhlhe23: (TS15, RNA in situ) PMID:20059953; (TS17, RNA in situ) PMID:20059953
- Hif1a: (TS17, RNA in situ) PMID:20059953; (TS15, RNA in situ) PMID:20059953
- Skil: (TS17, RNA in situ) PMID:20059953; (TS15, RNA in situ) PMID:20059953
- Obox3: (TS15, RNA in situ) PMID:20059953
- Wnt5a: (TS17, RNA in situ) PMID:35831952; (TS17, RNA in situ) PMID:26661618; 2 more
- Pknox1: (TS15, RNA in situ) PMID:20059953; (TS17, RNA in situ) PMID:20059953
- Dhodh: (TS17, RNA in situ) PMID:22692683
- Ing5 (inhibitor of growth family, member 5): (TS15, RNA in situ) PMID:20059953; (TS17, RNA in situ) PMID:20059953
- Gpc6: (TS17, RNA in situ) PMID:17107664
- Smad2: (TS17, RNA in situ) PMID:20059953
- Pax7: (TS17, RNA in situ) PMID:20059953
- Mid1 (midline 1): (TS17, RNA in situ) PMID:9354791; (TS17, RNA in situ) PMID:20059953; 1 more
- Ldb1: (TS17, RNA in situ) PMID:20059953
- Fus: (TS17, RNA in situ) PMID:20059953
- Zfp423: (TS15, RNA in situ) PMID:20059953
- Flrt2: (TS17, RNA in situ) PMID:19635589
- Nelfcd: (TS15, RNA in situ) PMID:20059953; (TS17, RNA in situ) PMID:20059953
- Rcor2: (TS17, RNA in situ) PMID:20059953; (TS16, RNA in situ) PMID:11578870; 1 more
- Ccbe1: (TS17, RNA in situ) PMID:22252499
- Zfp324: (TS15, RNA in situ) PMID:20059953; (TS17, RNA in situ) PMID:20059953
- Usf1: (TS17, RNA in situ) PMID:20059953
- Dkk1: (TS17, RNA in situ) PMID:25545010
- Foxc2: (TS15, RNA in situ) PMID:9409679; (TS17, RNA in situ) PMID:20059953
- Twist1: (TS17, RNA in situ) PMID:8573722; (TS17, RNA in situ) PMID:20059953; 2 more
- Dlx5: (TS17, RNA in situ) PMID:25889273; (TS17, RNA in situ) PMID:19414008; 2 more
- Zfp462: (TS15, RNA in situ) PMID:17353115; (TS15, RNA in situ) PMID:20059953; 1 more
- Hmga1: (TS17, RNA in situ) PMID:8957086
- Kin: (TS17, RNA in situ) PMID:20059953; (TS15, RNA in situ) PMID:20059953
- Maged2: (TS17, RNA in situ) PMID:12533789
- Vps37a: (TS19, RNA in situ) PMID:37573008; (TS17, RNA in situ) PMID:37573008
- Mllt3: (TS17, RNA in situ) PMID:20059953
- Cdca4: (TS17, RNA in situ) PMID:16546331
- Hand1: (TS15, RNA in situ) PMID:20059953
- Fgfr1: (TS17, RNA in situ) PMID:1667382
- Peg10: (TS17, RNA in situ) PMID:12533789
- Tbx3: (TS15, RNA in situ) PMID:20059953; (TS17, RNA in situ) PMID:11726608; 1 more
- Snapc2: (TS17, RNA in situ) PMID:20059953; (TS15, RNA in situ) PMID:20059953
- Lhx2: (TS17, RNA in situ) PMID:20059953
- Alx3: (TS17, RNA in situ) PMID:19414008
- Snrpb (small nuclear ribonucleoprotein B): (TS15, RNA in situ) PMID:20059953; (TS17, RNA in situ) PMID:20059953
- Foxn2: (TS18, RNA in situ) PMID:12351180
- Ing2: (TS17, RNA in situ) PMID:20059953
- Ptma: (TS17, RNA in situ) PMID:7851522; (TS17, RNA in situ) PMID:20059953
- Ybx3: (TS17, RNA in situ) PMID:20059953; (TS15, RNA in situ) PMID:20059953
- Tbx2: (TS17, RNA in situ) PMID:11726608; (TS17, RNA in situ) PMID:20059953; 1 more
- Psmc3: (TS17, RNA in situ) PMID:20059953; (TS15, RNA in situ) PMID:20059953
- Polr2g: (TS17, RNA in situ) PMID:20059953
- Polr2j: (TS17, RNA in situ) PMID:20059953; (TS15, RNA in situ) PMID:20059953
- Gtf2ird1: (TS17, immunohistochemistry) PMID:12971990
- Prrx1: (TS15, RNA in situ) PMID:20059953; (TS17, RNA in situ) PMID:9882503; 5 more
- Zfp36l1 (zinc finger protein 36, C3H type-like 1): (TS15, RNA in situ) PMID:20059953
- Zmiz2 (zinc finger, MIZ-type containing 2): (TS17, RNA in situ) PMID:18053775
- Sox6: (TS17, RNA in situ) PMID:20059953
- Maff: (TS17, RNA in situ) PMID:20059953
- Snai2: (TS17, RNA in situ) PMID:20059953; (TS15, RNA in situ) PMID:20059953
- Ruvbl2: (TS15, RNA in situ) PMID:20059953; (TS17, RNA in situ) PMID:20059953
- Rps6ka4: (TS15, RNA in situ) PMID:20059953
- Sirt7: (TS15, RNA in situ) PMID:20059953
- Nsun4: (TS15, RNA in situ) PMID:23816522
- Lrba: (TS17, RNA in situ) PMID:20016822
- Peg3: (TS15, RNA in situ) PMID:20059953; (TS17, RNA in situ) PMID:20059953
- Chmp2a: (TS19, RNA in situ) PMID:37573008; (TS17, RNA in situ) PMID:37573008
- Crim1 (cysteine rich transmembrane BMP regulator 1): (TS18, RNA in situ) PMID:10642437
- Sirt3: (TS17, RNA in situ) PMID:20059953
- Zfp410: (TS17, RNA in situ) PMID:20059953
- Nsun2 (NOL1/NOP2/Sun domain family member 2): (TS15, RNA in situ) PMID:23816522
- Shh (sonic hedgehog signaling molecule): (TS18, RNA in situ) PMID:18586087; (TS17, RNA in situ) PMID:22753148
- Otx2: (TS17, RNA in situ) PMID:20059953
- Foxj3: (TS17, RNA in situ) PMID:15366017
- Pcgf3: (TS15, RNA in situ) PMID:20059953; (TS17, RNA in situ) PMID:20059953
- Nr2e3: (TS17, RNA in situ) PMID:20059953
- Brdt: (TS15, RNA in situ) PMID:20059953
- Strap: (TS15, RNA in situ) PMID:20059953; (TS17, RNA in situ) PMID:20059953
- Wnt7a: (TS15, RNA in situ) PMID:35831952
- Zfp146: (TS15, RNA in situ) PMID:20059953
- Rfx5: (TS17, RNA in situ) PMID:20059953
- Vps72: (TS15, RNA in situ) PMID:20059953; (TS17, RNA in situ) PMID:20059953
- Ppp2r1a: (TS15, RNA in situ) PMID:20059953; (TS17, RNA in situ) PMID:20059953
- Hmgb2: (TS17, RNA in situ) PMID:20059953
- Sub1: (TS17, RNA in situ) PMID:20059953; (TS15, RNA in situ) PMID:20059953
- Cited1: (TS15, RNA in situ) PMID:20059953
- Pitx2 (paired-like homeodomain transcription factor 2): (TS19, knock-in reporter) PMID:17384148; (TS18, RNA in situ) PMID:8944018
- Rps10: (TS17, RNA in situ) PMID:20059953; (TS15, RNA in situ) PMID:20059953
- Tgfb1: (TS16, northern) PMID:8050368; (TS17, RNA in situ) PMID:2015789; 2 more
- Ets1: (TS18, RNA in situ) PMID:8179996
- Sirt5 (sirtuin 5): (TS17, RNA in situ) PMID:20059953
- Tcf7l1: (TS15, RNA in situ) PMID:19303461; (TS15, RNA in situ) PMID:20059953; 2 more
- Fzd8: (TS17, RNA in situ) PMID:35831952; (TS15, RNA in situ) PMID:35831952
- Yaf2: (TS16, RNA in situ) PMID:14557078
- Cyp26c1 (cytochrome P450, family 26, subfamily c, polypeptide 1): (TS15, RNA in situ) PMID:12915310; (TS17, RNA in situ) PMID:12915310
- Ddx21: (TS17, RNA in situ) PMID:12533789
- Alyref: (TS15, RNA in situ) PMID:20059953; (TS17, RNA in situ) PMID:20059953
- Sap30: (TS17, RNA in situ) PMID:20059953
- Kif11: (TS19, knock-in reporter) PMID:18474226; (TS17, knock-in reporter) PMID:18474226
- Ruvbl1: (TS17, RNA in situ) PMID:20059953; (TS15, RNA in situ) PMID:20059953
- Nr1h3: (TS17, RNA in situ) PMID:20059953
- Plrg1: (TS15, RNA in situ) PMID:20059953; (TS17, RNA in situ) PMID:20059953
- Eed: (TS17, RNA in situ) PMID:20059953
- Ctbp2: (TS17, RNA in situ) PMID:20059953
- Pias2: (TS17, RNA in situ) PMID:9256341; (TS17, RNA in situ) PMID:20059953; 1 more
- Vegfd: (TS17, RNA in situ) PMID:9622638
- Snx3: (TS15, RNA in situ) PMID:20817026
- Etl4: (TS15, knock-in reporter) PMID:9706697; (TS17, knock-in reporter) PMID:9706697
- Med24: (TS17, RNA in situ) PMID:20059953; (TS15, RNA in situ) PMID:20059953
- Creb3: (TS17, RNA in situ) PMID:20059953
- Rbp1: (TS17, RNA in situ) PMID:1966045
- Zfp385a: (TS17, RNA in situ) PMID:20059953
- Polr2b: (TS15, RNA in situ) PMID:20059953; (TS17, RNA in situ) PMID:20059953
- Fzd10: (TS15, RNA in situ) PMID:35831952; (TS17, RNA in situ) PMID:35831952
- Wfdc1: (TS17, RNA in situ) PMID:39947419; (TS15, RNA in situ) PMID:39947419; 1 more
- Zfp219: (TS15, RNA in situ) PMID:20059953; (TS17, RNA in situ) PMID:20059953
- Cdk2: (TS15, RNA in situ) PMID:20059953; (TS17, RNA in situ) PMID:20059953
- AI606473: (TS17, RNA in situ) PMID:20016822
- Polr3e: (TS15, RNA in situ) PMID:20059953; (TS17, RNA in situ) PMID:20059953
- Depdc5: (TS17, RNA in situ) PMID:20059953
- Satb1: (TS15, RNA in situ) PMID:20059953; (TS17, RNA in situ) PMID:20059953
- Vgll2: (TS15, RNA in situ) PMID:14516696
- Rspo2: (TS19, RNA in situ) PMID:34861428
- Med4 (mediator complex subunit 4): (TS17, RNA in situ) PMID:20059953
- Epha3 (Eph receptor A3): (TS15, RNA in situ) PMID:11403717
- Pclaf: (TS17, RNA in situ) PMID:16815099
- Sncaip: (TS17, RNA in situ) PMID:20059953; (TS15, RNA in situ) PMID:20059953
- Nsun7: (TS15, RNA in situ) PMID:23816522
- Dlx6: (TS17, RT-PCR) PMID:31340933
- Orc2: (TS17, RNA in situ) PMID:20059953
- Prrx2: (TS17, RNA in situ) PMID:9882503; (TS17, RNA in situ) PMID:1680375; 1 more
- Crabp1: (TS17, RNA in situ) PMID:12533789; (TS17, RNA in situ) PMID:1966045
- Chmp4b: (TS17, RNA in situ) PMID:37573008; (TS19, RNA in situ) PMID:37573008
- Chmp6: (TS19, RNA in situ) PMID:37573008; (TS17, RNA in situ) PMID:37573008
- Bambi: (TS17, RNA in situ) PMID:11165491
- Rps6ka3 (ribosomal protein S6 kinase A3): (TS19, RNA in situ) PMID:12711546
- Ssbp2: (TS17, RNA in situ) PMID:20059953; (TS15, RNA in situ) PMID:20059953
- Gpc2: (TS17, RNA in situ) PMID:17107664
- Rxrb: (TS17, RNA in situ) PMID:20059953
- Mllt1: (TS15, RNA in situ) PMID:20059953; (TS17, RNA in situ) PMID:20059953
- Memo1: (TS17, RNA in situ) PMID:26746790
- Wnt3: (TS15, RNA in situ) PMID:35831952; (TS15, RNA in situ) PMID:26661618; 2 more
- Sema3c: (TS17, RNA in situ) PMID:11231073
- Etv5: (TS15, RNA in situ) PMID:20059953; (TS17, RNA in situ) PMID:20059953
- Smad9: (TS17, western) PMID:38300806
- Foxl2: (TS17, RNA in situ) PMID:24565867
- Nsun6: (TS15, RNA in situ) PMID:23816522
- Sp6: (TS15, RNA in situ) PMID:20059953; (TS17, RNA in situ) PMID:20059953
- Zfp790: (TS15, RNA in situ) PMID:20059953; (TS17, RNA in situ) PMID:20059953
- Specc1l: (TS15, RNA in situ) PMID:21703590
- Pbx2: (TS17, RNA in situ) PMID:20059953; (TS15, RNA in situ) PMID:20059953
- Clip2: (TS17, RNA in situ) PMID:20059953; (TS15, RNA in situ) PMID:20059953
- Limd1: (TS17, RNA in situ) PMID:12533789
- Zbtb7a: (TS16, RNA in situ) PMID:9927193
- Cux2: (TS17, RNA in situ) PMID:12971989
- Sp3: (TS17, RNA in situ) PMID:20059953
- Gata3: (TS18, RNA in situ) PMID:34272563; (TS17, RNA in situ) PMID:20059953
- Wnt11: (TS19, RNA in situ) PMID:34861428; (TS17, RNA in situ) PMID:35831952
- Wnt2b: (TS15, RNA in situ) PMID:35831952
- P3h3: (TS17, RNA in situ) PMID:18798549
- Myc: (TS15, RNA in situ) PMID:20059953; (TS17, RNA in situ) PMID:20059953
- Phf13: (TS15, RNA in situ) PMID:20059953; (TS17, RNA in situ) PMID:20059953
- Nsmce3 (NSE3 homolog, SMC5-SMC6 complex component): (TS17, RNA in situ) PMID:20059953; (TS15, RNA in situ) PMID:20059953
- Irf6: (TS17, RNA in situ) PMID:20059953
- Grem1: (TS17, RNA in situ) PMID:12435361
- Runx1: (TS17, knock-in reporter) PMID:10226014; (TS15, knock-in reporter) PMID:17377529
- Hsph1: (TS15, immunohistochemistry) PMID:10378145; (TS17, immunohistochemistry) PMID:10378145
- Tead1 (TEA domain family member 1): (TS17, RNA in situ) PMID:20059953
- Gga2: (TS17, RNA in situ) PMID:12533789
- Lmo4 (LIM domain only 4): (TS15, RNA in situ) PMID:20059953
- Fli1: (TS15, RNA in situ) PMID:20059953; (TS17, RNA in situ) PMID:20059953
- Tead3: (TS15, RNA in situ) PMID:20059953; (TS17, RNA in situ) PMID:20059953
- Ano1 (anoctamin 1, calcium activated chloride channel): (TS17, RNA in situ) PMID:19059364
- Fzd6: (TS15, RNA in situ) PMID:35831952; (TS17, RNA in situ) PMID:35831952; 1 more
- Lhx8: (TS17, RNA in situ) PMID:25190800; (TS17, RNA in situ) PMID:19414008; 3 more
- Ctnnb1: (TS17, RNA in situ) PMID:19303461; (TS15, RNA in situ) PMID:19303461
- Tob1: (TS17, RNA in situ) PMID:20059953
- Polr2e: (TS15, RNA in situ) PMID:20059953; (TS17, RNA in situ) PMID:20059953
- Scap: (TS15, RNA in situ) PMID:20059953
- Nfyb (nuclear transcription factor-Y beta): (TS17, RNA in situ) PMID:20059953; (TS15, RNA in situ) PMID:20059953
- Tfap2a: (TS17, RNA in situ) PMID:7525178; (TS17, RT-PCR) PMID:20016822
- Sall4: (TS17, RNA in situ) PMID:12826753; (TS17, RNA in situ) PMID:20059953; 1 more
- Eya3: (TS17, RNA in situ) PMID:20059953
- Prkar1a: (TS15, RNA in situ) PMID:20059953; (TS17, RNA in situ) PMID:20059953; 1 more
- Chd4: (TS17, RNA in situ) PMID:20059953
- Sec14l2: (TS17, RNA in situ) PMID:20059953
- Gli1 (GLI-Kruppel family member GLI1): (TS17, RNA in situ) PMID:20059953; (TS18, RNA in situ) PMID:22178118; 1 more
- Prox1: (TS15, RNA in situ) PMID:20059953
- Cndp2: (TS17, RNA in situ) PMID:12533789
- Myf5: (TS15, RNA in situ) PMID:20059953
- Eya4: (TS19, RNA in situ) PMID:34861428
- Jun: (TS17, RNA in situ) PMID:20059953; (TS15, RNA in situ) PMID:20059953
- Rspo3: (TS19, RNA in situ) PMID:34861428
- Rxra: (TS17, RNA in situ) PMID:20059953
- Gpc3: (TS17, RNA in situ) PMID:17107664
- Kctd11: (TS16, RNA in situ) PMID:12186855
- Wnt3a: (TS17, RNA in situ) PMID:35831952; (TS15, RNA in situ) PMID:35831952
- Polr3h: (TS15, RNA in situ) PMID:20059953
- Fzd7: (TS17, RNA in situ) PMID:35831952; (TS15, RNA in situ) PMID:35831952
- Atf7ip: (TS17, RNA in situ) PMID:20059953
- Plod1: (TS15, RNA in situ) PMID:16996725
- Nsun5: (TS15, RNA in situ) PMID:23816522
- Zfp503: (TS17, RNA in situ) PMID:18351672
- Ybx1: (TS17, RNA in situ) PMID:12533789; (TS17, RNA in situ) PMID:20059953; 1 more
- Ncor2: (TS17, RNA in situ) PMID:20059953; (TS15, RNA in situ) PMID:20059953
- Nr1h4: (TS17, RNA in situ) PMID:20059953
- Csnk1d: (TS17, RNA in situ) PMID:12533789
- Pbx1 (pre B cell leukemia homeobox 1): (TS17, RNA in situ) PMID:20059953
- Zfp282: (TS17, RNA in situ) PMID:20059953; (TS15, RNA in situ) PMID:20059953
- Irx3: (TS17, RNA in situ) PMID:20059953
- Vsx1: (TS17, RNA in situ) PMID:20059953
- Ddx20: (TS15, RNA in situ) PMID:20059953; (TS17, RNA in situ) PMID:20059953
- Wwtr1: (TS17, RNA in situ) PMID:20059953
- Jarid2: (TS15, RNA in situ) PMID:20059953; (TS17, RNA in situ) PMID:20059953
- Klf12: (TS15, RNA in situ) PMID:20059953; (TS17, RNA in situ) PMID:20059953
- Hnrnpab: (TS17, RNA in situ) PMID:12533789; (TS17, RNA in situ) PMID:20059953
- Lcor: (TS17, RNA in situ) PMID:20059953
- Epha4: (TS15, RNA in situ) PMID:11403717; (TS17, RNA in situ) PMID:25073978; 1 more
- Cnot2: (TS17, RNA in situ) PMID:20059953
- Tfe3 (transcription factor E3): (TS15, RNA in situ) PMID:20059953
- Pou3f3: (TS17, RNA in situ) PMID:19414008
- Khdrbs1: (TS17, RNA in situ) PMID:20059953
- Zfp105: (TS17, RNA in situ) PMID:20059953; (TS15, RNA in situ) PMID:20059953
- Gpc1: (TS17, RNA in situ) PMID:17107664
- Dpp6: (TS18, RNA in situ) PMID:20817268
- Fzd4: (TS15, RNA in situ) PMID:35831952
- Ewsr1: (TS17, RNA in situ) PMID:20059953
- Pax9: (TS19, RNA in situ) PMID:34861428; (TS17, RNA in situ) PMID:11641221
- Ubtf: (TS17, RNA in situ) PMID:20059953
- Polr3d: (TS15, RNA in situ) PMID:20059953; (TS17, RNA in situ) PMID:20059953
- Tcf7l2: (TS15, RNA in situ) PMID:19303461; (TS17, RNA in situ) PMID:19303461
- Mbnl2: (TS15, RNA in situ) PMID:12915312
- Nbn: (TS17, RNA in situ) PMID:10915761
- Nrf1: (TS17, RNA in situ) PMID:20059953
- Irx2: (TS15, RNA in situ) PMID:20059953
- Larp1: (TS17, RNA in situ) PMID:10878606

Further genes annotated to more specific terms (28):
Sp5 Mid2 Foxe1 Tbx22 Dusp9 Map3k5 Tfap2c Cdh11 Smarcad1 Tmsb10 Sema3a Bmp7 Satb2 Spry1 Nog Fgf9 Plpp3 Mecom Nbl1 Myo1b Inhba Cyp26a1 Daam1 Sdc1 Dkk3
Scube3 Adamts9 Elk3

Identifier: EMAPA:16388
Parent terms: part of 1st branchial arch
Child terms with annotated genes: 1st branchial arch maxillary component ectoderm (28); 1st branchial arch maxillary component endoderm (3); 1st branchial arch maxillary component mesenchyme (40)
